Organism: Homo sapiens
Source: Harmonizome dataset WikiPathways Pathways 2024
Set type: pathway
Association: protein-pathway associations from curated pathways
Measurement: association by literature curation

Genes (35):
ATF2 CDC42 CREB1 DAXX DDIT3 ELK1 GRB2 HMGN1 HRAS HSPB1 MAP2K4 MAP2K6 MAP3K1 MAP3K5 MAP3K7 MAP3K9 MAPK14 MAPKAPK2 MAPKAPK5 MAX MEF2D MKNK1 MYC PLA2G4A RAC1
RASGRF1 RIPK1 RPS6KA5 SHC1 SMIM40 STAT1 TGFB2 TGFBR1 TRADD TRAF2

Gene set: p38 MAPK signaling
Link: https://www.wikipathways.org/pathways/WP400.html
